protein localization to bicellular tight junction
Homo sapiens, miEAA, miRPathDB GO Biological process mature

microRNAs (7):
hsa-miR-1-3p hsa-miR-193b-3p hsa-miR-23a-3p hsa-miR-23b-3p hsa-miR-324-5p hsa-miR-615-3p hsa-miR-92b-3p
